CLDN22 (Homo sapiens): relations recorded in curated interaction databases

CLDN22 interacts with CLEC4C (IntAct/BioGRID) [PMID 32296183]; CXCR2 (IntAct/BioGRID) [PMID 32296183]; LHFPL5 (IntAct/BioGRID) [PMID 32296183]; OPRM1 (IntAct/BioGRID) [PMID 32296183]; SPG21 (IntAct/BioGRID) [PMID 32296183]; TMBIM6 (IntAct/BioGRID) [PMID 32296183]; TREX1 (IntAct/BioGRID) [PMID 32296183].